Organism: Drosophila melanogaster
Source: TFLink, small- and large-scale evidence (part 1 of 2)

Targets (4915):
CG2519 Su(var)205 Alp1 Mtp Map205 CG13445-RA jub CG17219 CG15523-RB stac ssx pre-mod(mdg4)-Z Atg13 sty CG3294 mldr pre-mod(mdg4)-P Gbeta76C Myd88 nej Ppt1 CG5439 EMC3 CG11858 Apc
ND-MNLL spen CG13810-RA Reps Miro CG13707 Oga Psf2 Rab23 Nph CG13810 CG15247-RA Cnb pbl QIL1 CG8046 Cpr49Ab-RA Gasz CG15912 CG15754 Dyb swa Arp5 TP53INP CG14122
CG5850 CG13896 ND-B14.5B CG5339 Tfb4 Usp39 HmgZ CG30427 CG4424 atos Cdc42 Trmt61 Tsp42Ed fliI Max CG32767-RB hrg Psf3 CG9917 Top3beta CG32801 trmt10a anon-WO0172774.89 CG34015 CG14450-RA
Gr63a CG8788 CG14130 CG10854 Hmbs Cep135 Fit2 Akt CG17249 Coa8 RfC3 Hakai FucT6 CG8810 Polr1A gft-RB sick Syx18 CG2767 CG18094 AlaRS-m CG3184 Ykt6 CG15456 CG11178
CG15536 htt CG34133 Cap-RA Mtmr6 CCT7 Agpat1 tweek CG32313 CG14411 eIF2Bepsilon Rubicon CG32817 Prosalpha2 CG32473-RC CG34228 AsnRS Eaf6 Pif1B Liprin-alpha tra2 SMSr mRpL51 CG14903 CG14355
CG15211 Hmgcr CG32019-RC Non2 ATPsyngamma CG6791 Rpt2 Zyx CG8839 Trl CG13366-RB RAF2 CG9948 CG3038 CG11859-RA CG8993 or side-VII Or59a lds CG7546 Sf3a1 Rcc1 CG14762 Aatf
Jwa Mybbp1A TTLL4B CG17163 daed CG6878 CG10903 MED17 CG5946 grim CG6470 CG15247 eIF3f1 Keap1 yata CG3902 Indy Dora raskol CG16986 mre11 Dhx15 CG13319 Snoo CG8441
mei-W68 CG14270 Tdrd3 Bub1 RpS4 CG31232 alt unc-13-RC Tmep Rab27 CG11071-RA CG11562 Task6 slmb CG14341 chk CG10600 eff CG5112 CG10638 Adk2 CG1513 mia-RB Cnx99A MnM
CG45049 crm eRF1 crol mats CG4594 PhKgamma-RA Smurf kis-RA CG31224 CG30377-RA alphaTub84B CG43113 Taf6 Eaf Ir31a CG11362 esc CG4042 pths CG10737 CG11109 CG10947 Usp1 CG42740-RA
dgt3 Pngl CG4360 CG33155 Cap-D3-RA bug Eh Clic CG12112 Ibf2 Sras BBIP1 LeuRS Pp2C1 mRpL47 Mlc-c Polr1D SLIRP1 brm Letm1 bark CG14194 mRpL41 rtet CG6428
blp CG42361-RA ro Frl CG2906 Sem1 BOD1 CG6994 CG42788 Rala His2Av btn stx Pfdn4 CG31038 Gen CG5973 CG7824 Cpsf5 Regnase-1 Ccs shop Sucb-RA Tnpo CG7943
N Crtc SRPK Arpc2 Tnpo-SR CG3408 Der-1 IKKepsilon CG17625 mRpS28 CG2790 CG11825 NK7.1 Aats-gly-RB Vha16-5 CalpB tna CG3548 mtgo CG8461 CG12075 Pcif1 SCOT mr bcd
Rpp20 Edem1 Atg16 Mio-RE Pex19 ms(3)K81 Stim Spn-RA Rnf146 ArfGAP3 klar SdhD Tom70 CG14074 CG7101 Prp16 CG15356 fax Atox1 CG12849 HtrA2 Sgt CG32772 CG9175 CG6282
CG11839-RA Nop17l Mfe2 Ssadh CG12920 sbr Tim22 puc Cap-D3 Syx1A CG3740 HP4 CG7985 DnaJ-1 Mpcp2 mdy Bmcp TBPH ebd1 Src64B Nlp l(3)82Fd-RJ CG15517 thr CG4831
Fkbp12 cdc2rk-RA tkv-RA Blos1 CG13177 CG12702 Nep7 CG32536 CG5364 CG10147 CG15073 RhoGAP15B CG3045 CG46320 e(y)2 Dpm3 CG8176 CG2321 Lamtor1 CG8089 MFS3 Rrp46 rpk CG11560-RA homer-RB
dock yellow-h Socs36E mRpS17 CG10373-RA Kyat Tti1 MetRS oaf Set Dhc64C CG11122 CG45085 CG9003 CG16736-RA l(2)k09022 CG13784 CG7997 Vps16A Ephrin Ndc1 CG12379 pyd dsh CG9485
sav Pym CG17327 stmA ast Dcp-1 CG3918 CG33679 RecQ5 CG12054 CG17754-RA Glg1 CG14990 spirit trio CG4199 MCPH1 CG2938 Mbs Cftr CG3009 Septin1 Pnn PIG-X NaPi-III
Snoo-RD Pp2B-14D CG6083 CG11737 XNP yrt Cyp4ae1 Top3alpha lmgA EndoA Cp110-RC trh Trc8 CG2186 wac CG12012-RA vih CG7272 CG14408 Cbl CG5880 CG31123 g CG13575 Raf
Gclm nod ND-18 cold Chc CG5013 CG4452 peng hth CkIIbeta Flad1 NSD CG8388 spoon Nup153 CG14882-RA Nup44A Sep5-RB Irk3 CG9380 Thor CG16989 ND-B15 rad50 Septin4
fz4 cmb Ttc1 CG15317 myo CG2921 CG17597 CG17378 Ns1 sktl Clbn Pop2 Pfrx Rab35 S sif CG32043-RC CG7166 lin-52 CG4565 Pkc53E AMPKalpha nub CG11777 Cln3
CG32108-RA Spindly Syx5 mof baf CG5359 pigs CG10283 Arl8 CG34290 tun Smyd3 eIF3h pds5 Dus3 trsn CG32425 dome CG15362 RpS11 scrib Dis3-RA plexA-RB CG2225 GXIVsPLA2
CG8197 CG13326 kdn DppIII Paip2 c(3)G solo CG14715 RpS20 CG2260 EDTP Ku80 ATP6AP2 dlp CG4332 CG17735-RB CG42516 CG10948 DCP1 Jasper CG7488 Cdep Sry-delta lolal CG3566
p24-1 CG6325 Taf10b Cpes drongo-RE chn Nprl3 CG4537 CG31126-RA Acsl CG31149-RA CG11396 uzip Hen1 CkIalpha Uros1 Hsp27 CG34210 Tep3 Dsor1 Cals CG10126 Rme-8 CG7382 CG4612
Ppt2 CG4658 MFS10 Spase22-23 Syn2-RE Zpr1 boi anon-WO0172774.138 Vps8 Ctr9 Afti mRpL20 CG30389 Scamp Art7 CG14200 Pop1 CG44774 dbr CPT2 tay mRpL34 ssp CG7408 PGS1
312 Hem gh06087 spg Kap-alpha1 Nrd1 CG9406 Caper RpS28b side-II CG8765 CG17068 RabX1 CG3104 CG32812 CG34195 Su(Tpl) TMS1-RA CG8010 grnd CG10561 dp22 CG30094-RA CG11608-RA THADA
CG10982 SmE Hip1 CG42806-RB CG31516 Ctr1A-RA lilli Ythdc1 Bap55 PolZ2 Xpd-RA mod(mdg4) Lk6 MED9 CG11555 wus CG10513-RB Su(H) Cpsf160 CG4338 spd-2 CG42376 CG2712 Non3 CG8032
CG14478 Mitofilin Sep4-RG Ube3a Agpat4 ppk5 gce-RA hpo CG11279-RA CG5989 Mppe CG12241 hng1 CG14767-RB scny Traf4 ERp44 RanBPM CG32955 esn P58IPK Spase25 Npc1a CG42313-RA CG30289
mRpS14 unc-5 Dek-RC Ubc7 Sfmbt tej BG:DS00941.11 CG42258 BEAF-32-RA CG43089 RhoGAP1A GstO2 Fancl Atg4b Ptth HDAC6-RB CG5776 CG42260 CG4554 CG10809 Tsp26A da CG11413 Zw10 ptc
pzg CG17985 RpS10b mamo CG7049 isoQC CG42380 IKKbeta Surf4 Cadps Sply CG11384 Arf6 Kdsr PAN2 CG17002 Jra Nup98-96 eIF2gamma Ptpa-RA DopEcR CG15160 mRpL22 eEF1gamma Rrp42
lobo CG31367-RA Ostgamma retinin CG18528 CG2082 lqf CG43066 trx l(3)82Fd-RN srw sbm Nemp CG31041 pen-2 Pi3K68D CG7006 iPLA2-VIA CG15120-RA mxc ana2 RecQ5-RB CG5001 CG15456-RA trbd
Sox102F BcDNA.GH04637 Cubn2 l(3)82Fd-RQ CG7550 Pc Kap3 CG42536-RA CG33775 beg PNKP ATPCL CG10011 mbc CrebB ZnT49B Vps39 COX7AL2 Snm1 SmD2 edl Hsp67Bc nwk key Su(fu)
nsl1 Rpn12 Bre1 Galphai Agpat2 gukh CG3663 Lrch sno Rab21 Patronin CG17271 CG15351-RA RhoGEF3 Wdr62 CG43191 CG17829-RC Med BORCS6 Nsun5 CG14676 CG5276 rho-6-RB CG5126 Adck5
CG5961 robo1 Tmem214 CG46309 Zaf1 Hrb98DE CheB93a CG14186 Rcd-1 CG11839 Pxt CG7156 CG14795 CG15601 Nep1 CG14829 CG32428-RA Tlk ssp3 RpS21 CG16736 DCTN6-p27 CG42512 Upf2 wrm2
CG1233 AIMP2 Coq8 CG4820 HSPC300 Mob4 clu CG12520 dup CG8944 MESR4 Nle CG14442 CG4927 Chd1 ball CG11970 DUBAI CG3618 CG11076 Prp38 CG31922 VhaM9.7-a CG4826 pre-mod(mdg4)-K
Su(dx) CG42699 Hsc70-3 CG32717-RA nAChRbeta3 mEFTu1 Sbds Vti1b CG44242 dop pad bdg Imp PIG-O CG5087 Lac CG31111 wg CG33995 CG15460-RB Pglym78 Lst8 CG3436 vas Polr3B
AMPdeam srl NijB pit MESR6 arm NC2alpha-RA Idh3b Cul1 CG34148-RA Xport-A CaBP1 dpr19 syndapin CG15335-RB Ziz Nhe3 uncNacbeta mxc-RA AlkB ox CG13630 CG42488 Sec15 mei-9
feo prtp mkg-p CG6686 Sas-6 eIF3e VhaAC45 CG1575 PIG-U Bem46 CG3662 CG9752 E(bx) goe CG2887 BORCS5 tw PpV Sumo La2 CG8578 CG8490 eIF4E1 Karybeta3 PGAP1
Spps Tsen15 spas Daao1 CG32808-RA Mcm7 CG5674 qtc a10 Sps2 Tcs3 Nop60B Rtnl1-RD CG10543-RC CG32195-RA CG6962 LysS CG11560 CG9205 Arl5 mei-38 CG5758 Mi-2 CG13087-RA Egm
CG13045 Tbce hoip Amph nuf-RB CG15643 COX8 cutlet Fim-RC woc CG30491 twf Chchd2 CG17209-RC CG11779 Son CG14292 achi Saf6 CG5250 CG17292 HDAC6 boi-RD Ubqn primo-1
THG Fbw5 slmo nero CG11791 px-RC Argk2 Rpn1 ATPsynC CG30414-RA Etf-QO Sry-beta ec RfC38 CG34054 Svil ttm50 Reg-2 CG34415-RC CG2116 snRNP-U1-C Lpt TAF1C-like CG7518 CR14117
CstF50 Rbp2-RB Rip11 CG10139 Actn3 pre-mod(mdg4)-I Clp koko CG4511 Prp8 Gnptab Hibch RpL36A Kdm3 Sas10 Cyp9f2 rgr-RA l(2)34Fd beta-PheRS dbeta3GnT dlt CG9578 Psa-RC Atx2 mTTF
CG10516 Hmgs Prp3 Klp64D CG7791 mus101 CG1951 Phf5a muc CG8617 RpLP0 CG2076 PlexB CG17734-RB CG14207 kis-RC CG9667 CG42832 pelo unk SkpB elB cno RhoGAP93B Sin3A
Hou Rab40 CG32705 AP-1-2beta Ski6 pre-mod(mdg4)-J CG31122 angel CG44245 CG9921 Sse Mdh2 CG10984-RB CG31156 CG43367 G9a PhKgamma Met Ent1 spi bbc-RB Eph-RC UQCR-C2 AP-1gamma Fur1
Pde6 pasi2 CG46280 Tgi fus sle CG9171 agt CG15891-RA Unr bbc rdx RASSF8 CG33981 larp mRpS10 Rab21-RC Pstk ph-d CG42500 CG17776 Pp1alpha-96A ph-p NetA CG13151-RA
CG12213 Cks30A pall CG13005 AQP CycB yellow-f2 wap CG9902 CG5913 ssh CG3632 CG6421 CG10137 norpA rgr CG7369 Exn AGO1 Rad23 Pef CG13775 Smyd4-1 RpL36 dco
DCP2 BRWD3 CG3040 Lsm11 chrb CG7246 CG7881 myd mRpL30 CASK hfw sNPF CG15881-RA Acat1 Grip71 ADD1 Scsalpha1 Sfxn2 RpL7A sesB Ahcy CG9427 ZIPIC Nse4 p38a
CG2909 l(2)37Cd grsm fra-RA Lztr1 alphaSnap prod CG11776-RA Orcokinin Arl4 EndoB Arpc1 BcDNA.GH02439 Drak CG15930 cpo AP-2mu PDZ-GEF caly CanA-14F CG9346 fs(1)K10 Ih Mgat1 gny
Pex12 CG32573 CG2258 Zmynd8 CG9240 CG2694 chico bs SoxN chm-RA Jon25Bi Sgs3 CG30020 Ugt303B2 Veneno CG15528 CG9008 dos CG14220 I-2 FucTB jog-RB FRG1 lili Pomp
Oatp30B-RC S6kII Asciz wnd Ing3 Krn ckn mip120 Pop4 CG10260-RB aqz CG12115 Mat1 Ptip krimp CG5569 CG4854 Cp110 qkr54B CG9302 CG32264 Rtnl1 dgt5 Nipped-B Tfb1
Aprt lost c CG31898 CG8020 CG13886 Acsx2 ntc slx1 CG13484 woc-RB Lis-1 CG12974 f nopo Rlip anne CG11777-RA VhaM9.7-b Secp43 bwa MFS18 CG31678 Cnot4 Rsbp15
Ubc2 CG15111 Hipk Syx7 CG43293 mRRF2 Hsp83 CG31251 CG8173 CG4440 ema IntS2 Ttd14 fal Ntf-2 Prx2 NHP2 ND-B14.5A CG15118 CG3815 ND-B17 CG31626 csul cerv Creld
CG14401 mEFG1 CG30122 CG7747 sgg Ts B52 RpL41 CG31928 Ssdp Cep164 BthD Nsf2 hdm Not10 CG12081 Nt5a RpL22 CG13014 Pkn btn-RA Apl CG1902 BcDNA.GH08789 vsg
CG13917 CG33465 CG1764 tacc nocte Socs16D-RA CG3651 Vha44 PPP1R15 AstA-R1 CG31955 CG5131 CG10731 Ire1 RhoGAPp190 Drsl6 CG31041-RA CSN3 MED27 Taf13 bl-RB ReepB Srp14 Tm1 BTBD9
mRpL16 CG32066 ATPsynF CG11504-RA Cyfip Phb1 Tpc1 sax MED26 Dip2-RA Nmd3 nrm CG11436 c12.1 OXA1L rho-6 ref(2)P pain Cdk8 eIF4E6 Coq6 Su(var)3-7 vig RpL37-1 CG45101
CG32763-RA MED18 Nf-YA Pez-RA CG1463 Snap24 Coq7 BBS1 Bka Ssu72 rhea-RA Atxn7 cert cic wmd rictor Rtf1 Hnf4 nop5 Rox8 CG1603 Sec6 Snapin CG14312 htk
x16 NUCB1 CG11885 RNASEK Hph CG13151 pre-mod(mdg4)-G CG31917 CG8312 D19B RpL18A GckIII IntS12 DNAlig3 CG12213-RB Myb CG43089-RA Ack prage CG7120 anox mRpL19 Paf-AHalpha CG8298 CG30122-RB
RPA3 CG11870-RC Pvr-RA CG9945 CG32817-RA Polr2C CG8950 c12.2 CG11779-RB CG12746 Mrgn1 RtcB CG11138-RC CG42321-RH CkIIalpha-i1 ValRS-m CG8366 rdgA sdt MED31 east Isha cal1 mRpL45 syd
CG13372 Roc2 mRpL35 CG11409 CG15221 msb1l CG7133 TfIIFbeta Vhl toc apolpp Nufip-RA kug rswl CG12863 Sec63 CG6144 Mpp6 Pink1 Unc-115a aPKC mus101-RA Prat CG12772-RA RhoGDI
CG13501 Daxx Tis11 S2P Gk2 l(2)k05819 mRpL55 Usf Uxt yuri cib lectin-24Db Snp RIC-3 Pvr-RF Pits SLIRP2 Rad51D CG15347 Dph4 Pino Coq5 Zasp66 CG10513 CG3402
BcDNA.GH08385 her Spn28Db sip3 CG14767 CG15246 MetRS-m Yeti Rpt5 CG11586 CG34001-RA CG14543 CG14135 Capr CG7707 Rpt6 CG33474-RA CG17266 CG8939 CG13800-RA CG4984 0670 Mekk1 CG16718-RB CG42340
Pa1 Grp170 l(3)87Df eIF3b Hus1-like Moca-cyp Polr3D Gyc76C Inx5 Meltrin Dak1-RA vls SWIP CG8195 Vps4 ND-MLRQ Ets96B sp3 SmD3 CG31195 l(3)82Fd-RM Nup35 dve CG17544 Fkbp59
Pph13 CG7963 Spp RpS10a DCTN4-p62 Cat CG31751 CG13560 eIF2alpha RpL17 Cap-H2-RB Sld5 CG15435 CG2211 Wdr59 CG8500 Arl2 Mks1 enc cni Kots CG33941 Cp190 fz3 CG14995-RC
pre-mod(mdg4)-B CG1663 Aduk Nup188 Vps53 ave shot Gdap2 Golgin245 mRpL53 sol Caf1-105-RA vig2 Dlish l(2)dtl asun ksh Glys TER94 Ank2 CG4390 CG1103 CG32428 Rab2 CG17660
Gycalpha99B Spt5 IntS4 CG3626 CG42379 Lcp2 levy kis CG33232-RA dx kuk CG8861 CG7341 SelG kst Uvrag CG12182 Nup58 CG33977-RA mv CG43658 pre-mod(mdg4)-H RpL35A osi CG32625
kz Actbeta Dolk CG12107 CG33679-RA Dg PCNA Or67b Tgt Pat1 ND-15 Fnta Glos Pur-alpha hiw Tb 128up E(Pc) Art8 Rb97D CG11008-RA mor Chrac-16 Bin1 Epg5
Galphao CSN8 exu LeuRS-m CG18259 CG7879 CG7289 CG6761 Ufl1 Sc2-RA cana CG9147 l(2)05714 Eb1-RF katanin-60-RA jp Mink caps tant CG31650 dgrn ATPsynB CG12818 Fatp3 Flo2
Ndfip Zasp52 swm ix Atf-2 LRP1 Tsp47F wapl Wbp2 CG5828 CG1622 grn dpr16 Tspo Pka-R1 CG8600 cid CG3308 Pvr Synj spict CG7220 sax-RA CG2701 CG5516
Rme-8-RA dikar MKP-4 Ythdf hfp CG12077-RA CG12391 Ugt316A1 orion Atg18a PIG-G l(2)k09848 CG15465 Cfp1 Kpc2 Acn dac CG7115 rb Tes CG42260-RA CG7168 CG17778 Ublcp1 Ravus
Gug CG5390 Drsl1 eIF5 Ih-RH sug AGO2 HLH4C kermit Eglp1 cue tko CG43072-RA CG11983 cbc so eEF2 CG32626-RD CycA Fim CG11523 La exd snz Sur-8
CenG1A wts CG5510 hts CG15375 CG7903 CG18273 inc Ciz1 CG5853 Su(var)3-9 CG17272 CG10555 Rm62 CG4293 robo-RB CG5274 PIG-L IntS10 Gga jim HBS1 Taf1 Tgs1 Cdc14
l(3)L1231 Tsp39D Vap33 Pdp CG42306 Plap CG42374-RA CG14879 Cdc5 cav CG43317 twz CG10347 Fim-RD CG13671 Rpn6 CG7945 Camp Klp31E Phae1 IFT57 Nuf2 CG2807 nAcRbeta-21C-RB CG31998
CG7367 eIF2B-gamma-RA Tusp Act42A Dlip2 CG14408-RC CG6106 CG1812 Chsy CG34315 ATPsynE Saysd1 mRpS18C CG9356 LTV1 fzy CG1737 sip1 RpS12 CG10959 Bx pgant10 CG6230 MED22 Lhr
l(2)not2 UbcE2H Sirup CG6833 DIP-epsilon mus312 CG9609 pre-mod(mdg4)-T alpha-Man-Ia RpS7 CG42833-RA car Mtap CG32280 Mon1 heph ewg Dlip3 Nadk2 Sik3 arr Efa6 Pms2 Pitslre flw
CG14609 CG42325 CG34386 Nab2 CG14207-RA eEF1alpha1 Arp3 CG17600 CG10470 Egfr CG15439 CG33177 Clamp Nup133 Fib unc MFS15 mei-P22 Tao CG14196 Dpm2 Nop56 mIF2 SamDC CG6333
Sting CG31381-RA Rab6 Tango4 mbt CG14860 emc CG3726 CG9915 CG11807 Hel25E CG34280 sky RpS6 CG31188 Fas1 Aven CG12617-RA senju cg-RF CG8093 Cyp6u1 stck Osi17 msd5
Nup43 Atg7 kel dre4 CG15744-RA sofe CG42232 ATbp Hsp23 Hmr eIF3j CG30115-RE CG12863-RA CG18343 Dis3 Abca3 CG18659-RA Trf2 shrb Mms19 Nadk1b MTF-1 ND-B16.6 CG3505 Idh3a
dpr17 Sod2 Rab19 CG43844 DAAM Tpst Sap30 CG3679 Sin1 Rpn9 Xe7 Dab CG1486 CG12576 snf eIF4H1 CG42680 Gp93 CG13248 alphaTub84D CG10338 CG7692 Srp14-RB CG16711 Dhpr
CG6610 Prosbeta2 CG14995-RD CG45092 wfs1 ATPsynO Pif1 pcx Taf2 sl CG3698 mib1 CG10418 mtd Prosbeta2R2 mindy3 CG32473-RA vimar CG1809 CG8468 CG3788 Vps13D Ask1 Dok CG32708-RA
T48 Spg7 Hacd2 Brms1 CG17855 BicD CG15390 CG33082-RA ebo Gp150-RC CycT smo lin lic CG1636 Eip75B Ttc19 Ercc1 Nipsnap Asx rump Rtnl2 CG15120 tHMG1 Dref
PGAP3 RagC-D Optix Pp2A-29B CG14292-RA CG1317 mRpS18B CG2017 CG8149 LSm7 Drep4 nemy pira Klp67A Rpn7 Rnmt CG9114 WASp l(3)psg2 Rnf11 bt-RA CheA56a Gbeta13F U2A nuf
Cdc27 mthl14 Hsp68 CG1571 Prx6005-RA TfIIA-S CG2991 Ipk2 CG31638 CG12617 CG32452-RB RpL13A gwl trus slgA Elp5 CG12204 Icmt JhI-21 smid CG30096 Ir60b Cypl msl-3 milt
IP3K2 CG30338 rno CG14882 CG7582 Polr2D gb EMC6 CG9030 Nup50 CG33714-RA Shawn Bruce-RA CG2217 a6 eIF3c orb CG2926 Ipo9 CG31759 CG32409 CG34308 CG10512 amn Nmda1
Cul4 jet-RA SppL CG2889 plum CG33453 egg tef CG7646 Ccz1 drk Vps29 Zcchc7 JIL-1 Gyg SmD1 RpL14 spag mrj sqh Pbp95 CycY RpS15 mam PIG-T
CAP puml CG8031 cos alpha-Man-IIa CG6094 BubR1 CG17127 ORF1 CG42568 ken Dhc36C Dscam1 tst Fitm GluProRS CG15754-RA CG7739 CG15386 unc-45 CG6340 CG40191-RB Dlc90F CG15544 Cyp6a16
PlexA SMC3 CG3277 Ran Trx2 CG3552 CG30381-RB CG5986 CG8668 Spt20 Pen mRpL52 CG2124 Obp18a Sirt2 CG42389-RG Edc3 CG10927 spn-E CG8420 eIF4B Fum1 CG5446 CG1637 EcR
Orc6 CG14712 pippin CG30105 Faf2 mud Bicra TM9SF3 CG10222 ATP8A dbo Golgin104 Tmem63 CG7871 Ccdc58 Hyls1 trr SNF4Agamma tow Jon65Ai mute l(2)gd1 Hrb27C cdc16-RA dwg
Pi4KIIalpha-RB sordd1 kuk-RB CG5174 Fdx2 Vps15 Mco1 Fkbp39 Spec2 Vps20-RA CG32095 CG34001 CG3253 Khc-73 CIAPIN1 CG15460-RC ZAP3 CG6023 cnc Hs6st CG15306 SIDL mge bol RpS19a
Pi4KIIIalpha Nf-YC ana beag HnRNP-K CG10914 Pfrx-RA Gip RpL7-like CG5275 Plod Eip74EF CG5800 S6k CG32685-RC CG14814-RA CycG Cul3 Fmr1 VhaPPA1-1 Fpgs1 CG12728 Cyt-b5 Sgt1 mRpL42
Ufd1 Cdc7 INPP5E TfIIEalpha Ifrd1 nxf4 Nap1 CG4049 CG11149 lig CG4004 GlcT mRpL4 Rbm13 mRpS29 CG33170 RpS28a CG2202 Brd7-9 fs(1)N Mocs2A Elp3 Arp53D CG32243 SPoCk-RC
CG42360 CG34346-RD Srp19 CG11414 Shark Adss Orc5 dpp RnpS1 CG10151 Atg5 RabGGTa Lipt1 NdufA3 CG14796-RA CG15213 twit CtsL1 lva Np Syx13 yps dor Pgd MCTS1
Gfat2 spz6 ClC-c dj-1beta betaTub97EF Arl1 Samtor Grip91 Fit1 Tet sd CG9581 Usp32 BcDNA CG5214 Bap170 CG18659 CG8079 aux CG14696-RA Dbp73D CG17681 Mnn1 VhaSFD RNaseX25
CG6567 CG32679-RA VhaM9.7-c pAbp CG11050 CG8097 Eip63E DIP2 Vha100-1 mahe Sec20 sba if CG4678 RpS29 l(3)04053 Xbp1 blot Ndc80 CG33932 CG8841 l(1)G0004 CG5592 sut3 Adck1
Torsin ci spn-B Rs1 meigo psq CG12338-RA Ugt36F1 Elys CG43736 Irbp mRpL40 Nelf-A CG3847 CG43229 fuz mfr BckdhA Sms polybromo-RA wkd RpL40 NC2alpha pod1 CG44532
BCL7-like CG13390-RA Gef26-RC brn CG2812 Helz CG17982 rempA CG8319 CG5805 FeCH Npl4 Tsen34 Wwox 18w-RA Fatp1 cl CG34203 CG13575-RA Hers SCCRO3 lap PolD2 CG10936 RpL31
CG31998-RA Pex11c ena loqs pre-mod(mdg4)-L fidipidine Su(z)12 SkpA Usp7 CG32301 Mgat2 CG34163 CG4970 Dim1 r-l Ubc10 gw CG14438-RB chif CG6928 Syn2 Ras64B ebi CG15208 CG13599
Rbfox1 Rpn13 CG12025 Pax-RF eIF4G1 stwl beta-Man Agpat3 Glycogenin-RB Drp1 kri CG17834 MED8 CG17838-RE Dhfr xmas CG18004-RA Sox14 Prosbeta7 Fak CstF64 STUB1 AnxB11 SA1 dsd-RA
Cdc16 Rpt3 EloC Trax-RB CG6294 CG4598 SMC5 blot-RC Pka-R2 CG3198 Jupiter CG3907 chb Mtr3 ND-B22 CG14645 rhea SRPK-RB L Upf1 Rpt1 Larp7 spt4 Fuca PolZ1
RhoGAP100F Gclc CG12057 janA Cpr Atet CG4281 GLaz-RA Slip1 MtnA Rab14 Myo31DF Ufd4 CG42588 Nthl1 CG3744 MED10 CG43102 CG16890 Tsp86D stas CSN7 CG42361 Sfp26Ad Lcp9
PGRP-LE Tbp CRIF CG43739 bc10 RabGGTb CG14667 AspRS-m CG13284-RB CG14036 MESR4-RB TrpRS jumu CG13339 CG8924 CG17090-RA KdelR hop Leash CG34250 fln Sos CG6420 Sec61alpha SuUR

Transcription factor: msl-1 (male-specific lethal 1)
